Gene list: alpha-glucosidase activity
Species: Homo sapiens
Database: Harmonizome dataset GO Molecular Function Annotations 2023
Description: Catalysis of the hydrolysis of terminal, non-reducing alpha-linked alpha-D-glucose residue with release of alpha-D-glucose. (Gene Ontology, GO_0090599)
Link: http://amigo.geneontology.org/amigo/term/GO:0090599
Set type: molecular function
Association: gene-molecular function associations from curated gene annotations
Measurement: association by literature curation

Genes (7):
AGL, GAA, GANAB, GANC, MGAM, MGAM2, SI
